regulation of chromatin binding
Homo sapiens, Harmonizome dataset GO Biological Process Annotations 2015

Any process that modulates the frequency, rate or extent of chromatin binding. Chromatin binding is the selective interaction with chromatin, the network of fibers of DNA, protein, and sometimes RNA, that make up the chromosomes of the eukaryotic nucleus during interphase. (Gene Ontology, GO_0035561)

Link: http://amigo.geneontology.org/amigo/term/GO:0035561
Set type: biological process

Genes (9):
BTAF1, PYGO2, SENP2, CTBP2, EBF2, TDG, WAPL, MED25, MEPCE
